Organism: Homo sapiens
Source: Rat Genome Database disease ontology annotations
Evidence codes: IAGP association of genotype and phenotype

Genes annotated directly (1):
- MYH9 (myosin heavy chain 9): IAGP from ClinVar PMID:11023810; IAGP from ClinVar PMID:11590545; IAGP from ClinVar PMID:11776386; 4 more

Disease: Giant Platelet Syndrome with Thrombocytopenia
Identifier: DOID:9005875
Parent terms: is a thrombocytopenia
